# PD119641

Organism: Homo sapiens
Source: Probes & Drugs

Targets (7):
- INSR (insulin receptor): biochemical pActivity 5.43
- SRC (SRC proto-oncogene, non-receptor tyrosine kinase): biochemical pActivity 5.85
- CSF1R (colony stimulating factor 1 receptor): biochemical pActivity 9.4
- NTRK1 (neurotrophic receptor tyrosine kinase 1): biochemical pActivity 6.3
- KIT (KIT proto-oncogene, receptor tyrosine kinase): biochemical pActivity 8.22; cellular pActivity 7.7
- PDGFRB (platelet derived growth factor receptor beta): biochemical pActivity 6.82
- FLT3 (fms related receptor tyrosine kinase 3): biochemical pActivity 7.66
